Organism: Homo sapiens
Source: miEAA, NPInter mature

microRNAs (144):
hsa-miR-576-3p, hsa-miR-759, hsa-miR-542-3p, hsa-miR-222-3p, hsa-miR-4328, hsa-miR-335-3p, hsa-miR-3134, hsa-miR-92b-3p, hsa-miR-4307, hsa-miR-92a-1-5p, hsa-miR-449b-3p, hsa-miR-3192-5p, hsa-miR-3159, hsa-miR-608, hsa-miR-466, hsa-miR-760, hsa-miR-369-3p, hsa-miR-125a-3p, hsa-miR-4261, hsa-miR-199b-3p, hsa-miR-3118, hsa-miR-548a-3p, hsa-miR-552-3p, hsa-miR-199a-3p, hsa-miR-21-3p,
hsa-miR-1255b-5p, hsa-miR-4311, hsa-miR-181a-3p, hsa-miR-618, hsa-miR-1184, hsa-miR-3160-3p, hsa-miR-205-3p, hsa-miR-3138, hsa-miR-30d-3p, hsa-miR-182-3p, hsa-miR-1255a, hsa-miR-922, hsa-miR-506-3p, hsa-miR-589-3p, hsa-miR-181d-5p, hsa-miR-300, hsa-miR-6835-3p, hsa-miR-648, hsa-miR-27a-3p, hsa-miR-367-3p, hsa-miR-599, hsa-miR-3126-3p, hsa-miR-29b-2-5p, hsa-miR-1243, hsa-miR-548m,
hsa-miR-200b-3p, hsa-miR-3193, hsa-miR-1976, hsa-miR-25-3p, hsa-miR-548u, hsa-miR-603, hsa-miR-610, hsa-miR-3139, hsa-miR-190b-5p, hsa-miR-508-3p, hsa-miR-936, hsa-miR-22-3p, hsa-miR-7-2-3p, hsa-miR-548x-3p, hsa-miR-4282, hsa-miR-2113, hsa-miR-32-3p, hsa-miR-153-3p, hsa-miR-584-5p, hsa-miR-181b-5p, hsa-miR-190a-5p, hsa-miR-449a, hsa-miR-6088, hsa-miR-4272, hsa-miR-4259,
hsa-miR-4291, hsa-miR-1911-3p, hsa-miR-522-3p, hsa-miR-455-3p, hsa-miR-425-3p, hsa-miR-708-3p, hsa-miR-224-3p, hsa-miR-3129-5p, hsa-miR-3156-5p, hsa-miR-517-5p, hsa-miR-539-5p, hsa-miR-2110, hsa-miR-2053, hsa-miR-526b-3p, hsa-miR-28-3p, hsa-miR-3065-3p, hsa-miR-484, hsa-miR-1279, hsa-miR-144-3p, hsa-miR-221-3p, hsa-miR-337-3p, hsa-miR-219a-2-3p, hsa-miR-379-3p, hsa-miR-548c-3p, hsa-miR-3163,
hsa-miR-302a-3p, hsa-miR-96-3p, hsa-miR-578, hsa-miR-27b-3p, hsa-miR-4770, hsa-miR-587, hsa-miR-1324, hsa-miR-31-3p, hsa-miR-641, hsa-miR-609, hsa-miR-3173-3p, hsa-miR-363-3p, hsa-miR-2278, hsa-miR-888-3p, hsa-miR-1272, hsa-miR-765, hsa-miR-1291, hsa-miR-143-3p, hsa-miR-657, hsa-miR-543, hsa-miR-411-3p, hsa-miR-1265, hsa-miR-194-5p, hsa-miR-124-3p, hsa-miR-137-3p,
hsa-miR-223-3p, hsa-miR-1271-5p, hsa-miR-643, hsa-miR-875-3p, hsa-miR-4302, hsa-miR-574-3p, hsa-miR-3155a, hsa-miR-551b-3p, hsa-miR-181c-3p, hsa-miR-1183, hsa-miR-942-5p, hsa-miR-30a-3p, hsa-miR-532-3p, hsa-miR-29b-1-5p, hsa-miR-122-3p, hsa-miR-30e-3p, hsa-miR-510-5p, hsa-miR-4262, hsa-miR-891b

microRNA set: MAP1B
